pericentric heterochromatin
Homo sapiens, Harmonizome dataset GO Cellular Component Annotations 2025

Heterochromatin that is located adjacent to the CENP-A rich centromere 'central core' and characterized by the modified histone H3K9me3. (Gene Ontology, GO_0005721)

Link: http://amigo.geneontology.org/amigo/term/GO:0005721
Set type: cellular component
Association: gene-cellular component associations from curated gene annotations
Measurement: association by literature curation

Genes (22):
- KMT5C (lysine methyltransferase 5C)
- MACROH2A1 (macroH2A.1 histone)
- CHRAC1 (chromatin accessibility complex subunit 1)
- SIRT6 (sirtuin 6)
- CBX1 (chromobox 1)
- IKZF1 (IKAROS family zinc finger 1)
- HELLS (helicase, lymphoid specific)
- LRWD1 (leucine rich repeats and WD repeat domain containing 1)
- NCAPD3 (non-SMC condensin II complex subunit D3)
- CBX3 (chromobox 3)
- INCENP (inner centromere protein)
- BAZ1A (bromodomain adjacent to zinc finger domain 1A)
- POLE3 (DNA polymerase epsilon 3, accessory subunit)
- ATRX (ATRX chromatin remodeler)
- UHRF2 (ubiquitin like with PHD and ring finger domains 2)
- CENPC (centromere protein C)
- SMARCA5 (SNF2 related chromatin remodeling ATPase 5)
- FLYWCH1 (FLYWCH-type zinc finger 1)
- CBX5 (chromobox 5)
- SNAI1 (snail family transcriptional repressor 1)
- BAZ1B (bromodomain adjacent to zinc finger domain 1B)
- ZNF618 (zinc finger protein 618)
